Phenotype: T-wave alternans
Species: Homo sapiens
Database: Human Phenotype Ontology gene annotations
Description: A periodic beat-to-beat variation in the amplitude or shape of the T wave in an EKG.
Identifier: HP:0012266
Parent terms: is a Abnormal T-wave

Genes with this phenotype in their diseases (3):
- SCN4B (sodium voltage-gated channel beta subunit 4): long QT syndrome 10 (OMIM:611819)
- CALM3 (calmodulin 3): long QT syndrome 16 (OMIM:618782, 1/1)
- CALM1 (calmodulin 1): long QT syndrome 14 (OMIM:616247, 3/3)
